# H3K36me3_CD8 Naive Primary Cells

Organism: Homo sapiens
Source: Harmonizome dataset Roadmap Epigenomics Histone Modification Site Profiles
Set type: histone modification site profile
Association: gene-histone modification site profile associations by modification of histone near gene in cell or tissue
Measurement: histone DNA-binding by ChIP-seq

Genes (197):
ABCF3, ANKZF1, ARGFXP2, ATG9A, ATP6V0B, AUP1, B3GALT4, BNIPL, C21orf91-OT1, C5orf22, CAPZA1, CCDC125, CCDC196, CPT1B, CTRL, CYB561D1, CYCSP52, DISC2, DNAJB7, DROSHA, EAF1, EBLN2, EDC4, EXOC8, FAM174C,
FRG1BP, GANAB, GNRHR2, GVINP1, HIGD2A, HNRNPA1, HNRNPA1P10, HTRA2, IMP4, IMPDH2, KTI12, LAT, LCOR, LIN28B, LINS1, LOC100129034, LOC100505716, LOC100506314, LOC100506713, LOC100507577, M6PR, METTL6, MIR101-1, MIR135A1, MIR140,
MIR142, MIR15B, MIR16-2, MIR21, MIR26B, MIR29A, MIR302A, MIR302B, MIR302C, MIR302D, MIR30E, MIR3128, MIR3130-1, MIR3130-2, MIR3136, MIR3605, MIR367, MIR4292, MIR4305, MIR4315-1, MIR4315-2, MIR4316, MIR4420, MIR4473, MIR4513,
MIR4517, MIR4530, MIR4685, MIR4706, MIR4721, MIR491, MIR5047, MIR548AD, MIR548C, MIR548Z, MIR555, MIR570, MIR628, MIR643, MIR877, MIR922, MIRLET7A1, MIRLET7D, MIRLET7F1, MRPS23, MVP, NDUFB2, NOP16, OR10H4, OR2W1,
OSM, PCDHB8, PCDHGB3, PEX11B, PHLPP2, PIK3C2A, PIK3CB, PLA2G4B, PMS2CL, POLR1H, POLR2C, POU5F2, PPIEL, PPIP5K2, PWARSN, R3HDM2, SCARNA1, SCARNA11, SCARNA14, SCARNA22, SCARNA27, SCARNA5, SDHD, SEPTIN10, SLC13A3,
SMAD4, SNORA1, SNORA10, SNORA16B, SNORA20, SNORA25, SNORA36C, SNORA3B, SNORA41, SNORA50A, SNORA52, SNORA53, SNORA55, SNORA57, SNORA61, SNORA62, SNORA64, SNORA67, SNORA68, SNORA69, SNORA70, SNORA77, SNORA8, SNORD105B, SNORD107,
SNORD116-16, SNORD119, SNORD138, SNORD15B, SNORD18C, SNORD22, SNORD29, SNORD30, SNORD31, SNORD38B, SNORD42A, SNORD4A, SNORD51, SNORD58C, SNORD66, SNORD71, SNORD83A, SNORD83B, SNORD87, SNORD88A, SNORD91B, SNORD97, SNX17, SORL1, SOWAHC,
SPRTN, ST7L, TADA3, TAF10, TAS2R19, TAS2R4, TAS2R60, TIMM29, TIMM8B, TRAK1, TUSC2, TXNRD3, UTP14C, VMA22, WTAP, YIPF2, ZMAT2, ZNF137P, ZNF569, ZNF577, ZNF609, ZNRD2
